Organism: Caenorhabditis elegans
Source: WormBase phenotype annotations

Genes whose perturbation gives this phenotype (4):
- K06C4.20 (ncRNA): (allele) WBPaper00035082; (allele) WB:WBVar00090643
- kcc-2 (K+/Cl-Cotransporter): (allele) WBPaper00035082
- ser-3 (G-protein coupled receptors family 1 profile domain-containing protein): (RNAi) WBPaper00028762
- mod-1 (Serotonin-gated chloride channel mod-1): (allele) WBPaper00035082; (allele) WB:WBVar00090643; (allele) WB:WBVar00091469

Phenotype: locomotion rate serotonin resistant
Animals fail to decrease their locomotion rate in response the concentration of serotonin that elicits a response in control animals. Alternatively, animals require increased concentration or longer exposure to this compound to elicit the response compared to control animals.
Identifier: WBPhenotype:0001628
Parent terms: is a serotonin resistant; is a locomotion rate serotonin variant
